Organism: Homo sapiens
Source: Enrichr library Rummagene kinases
Set type: gene sets mined from supplementary tables of open-access papers
Resource: https://rummagene.com/

Genes (21):
BRCA1, CCNE1, CDKN2A, DNMT3A, EPHB1, FBXW7, FLT3, H3C13, H3C14, H3C15, INHBA, KEAP1, MCL1, NTRK1, PIK3C2G, POM121L12, RAD51C, RNF43, SPOP, TP53, VEGFC

Gene set: PMC9096128-Table 1.docx-0-ATM ATM
Study: PMC9096128
